Organism: Homo sapiens
Source: Harmonizome dataset GeneRIF Biological Term Annotations
Set type: biological term
Association: gene-biological term associations from literature-supported statements describing functions of genes
Measurement: association by literature curation

Genes (162):
ABCG2, ABL1, ADAM12, ADD1, AHR, AKT1, ALB, AR, ARHGEF9, ATR, AURKA, AURKB, BAK1, BAX, BCL2, BCL2L1, BCR, BMI1, BMP2, BMPR2, BORA, BRCA1, CCN2, CCNA2, CCNB1,
CCNC, CCND1, CCND3, CCNE1, CCNK, CCNT1, CDC25A, CDC25B, CDC25C, CDC42, CDCA5, CDK1, CDK10, CDK11A, CDK11B, CDK14, CDK2, CDK20, CDK2AP1, CDK4, CDK5, CDK5R1, CDK6, CDK7, CDK8,
CDK9, CDKL3, CDKN1A, CDKN1B, CDKN1C, CDKN2A, CDKN2B, CDKN3, CKS1BP7, CKS2, CSNK2A1, CTNNB1, CUEDC2, DEFB103B, E2F1, EGF, EIF3F, ELF4, ERBB2, ESR1, F2, FEN1, FIP1L1, FLG, FOXM1,
FOXN3, GADD45GIP1, GPHN, HDAC1, HGF, HINFP, HSP90AA1, HTATIP2, ID1, ID3, IL10, IL16, IL6ST, INCA1, JAK2, KCNQ1OT1, KDM4B, KIF14, KLF6, KMT2A, KRT8, LCOR, LGALS9, LIN28A, MAP3K5,
MAPK14, MAPK9, MAPT, MCM7, MEN1, MIR137, MIR181A2, MIR218-1, MIR452, MRE11, MSI1, MYBL2, MYO10, NPAT, NUAK1, NUMA1, OLIG2, ORC2, PCNA, PDGFRA, PFKFB3, PFN1, PIN1, PKD1, PLK1,
POLL, PPARA, PPARG, PPP1R12A, PRKN, PTEN, PTK2, PTPN11, RACK1, RAF1, RARA, RB1, RBBP8, RBP2, RPA1, RPTOR, S100A11, SAMHD1, SCT, SELENOW, SERTAD1, SET, SKP2, SMAD7, SRSF7,
STAT3, STXBP1, TFF1, TGFB1, TNF, TP53, TP63, TP73, TSPY1, VEGFA, WEE1, XPO1

Set: cyclindependent
